Organism: Homo sapiens
Source: Probes & Drugs

Targets (16):
- ALDH1A1 (aldehyde dehydrogenase 1 family member A1): biochemical pActivity 4.4
- CYP2C19 (cytochrome P450 family 2 subfamily C member 19): biochemical pActivity 5.2
- MAPT (microtubule associated protein tau): biochemical pActivity 4.8
- CYP3A4 (cytochrome P450 family 3 subfamily A member 4): biochemical pActivity 4.5
- KDM4E (lysine demethylase 4E): biochemical pActivity 4.55
- MAPK1 (mitogen-activated protein kinase 1): biochemical pActivity 4.6
- LMNA (lamin A/C): biochemical pActivity 6.5
- CYP2D6 (cytochrome P450 family 2 subfamily D member 6 (gene/pseudogene)): biochemical pActivity 6.5
- CHRM1 (cholinergic receptor muscarinic 1): biochemical pActivity 5.25
- KMT2A (lysine methyltransferase 2A): biochemical pActivity 4.9
- CYP1A2 (cytochrome P450 family 1 subfamily A member 2): biochemical pActivity 4.7
- ALOX15 (arachidonate 15-lipoxygenase): biochemical pActivity 4.4
- TSHR (thyroid stimulating hormone receptor): biochemical pActivity 4.4
- MEN1 (menin 1): biochemical pActivity 4.9
- TP53 (tumor protein p53): biochemical pActivity 4.8
- HIF1A (hypoxia inducible factor 1 subunit alpha): biochemical pActivity 5.35

Compound: PD132421
